GO term: positive regulation of type 2 mitophagy
Species: Canis lupus familiaris
Database: Gene Ontology annotations
Description: Any process that activates or increases the frequency, rate or extent of type 2 mitophagy.
Identifier: GO:1905091
Synonyms: positive regulation of Park2-mediated stimulation of mitophagy in response to mitochondrial depolarization; positive regulation of parkin-mediated stimulation of mitophagy in response to mitochondrial depolarization; positive regulation of PRKN-mediated stimulation of mitophagy in response to mitochondrial depolarization
Parent terms: is a positive regulation of mitophagy; is a regulation of type 2 mitophagy
Regulates: positively regulates type 2 mitophagy
Aspect: biological process
Evidence codes: IEA electronic annotation

Genes annotated directly: involved in, IEA (7):
HDAC6, PINK1, ATP5IF1, CDC37, PRKN, HK2, HUWE1
